Organism: Homo sapiens
Source: Gene Ontology annotations
Aspect: biological process
Evidence codes: IBA biological aspect of ancestor; IDA direct assay; IMP mutant phenotype; TAS traceable author statement

Genes annotated directly (9):
- ABHD12 (abhydrolase domain containing 12, lysophospholipase): involved in, IDA (has input lysophosphatidylserine 18:1(1-)) PMID:25290914
- ENPP6 (ectonucleotide pyrophosphatase/phosphodiesterase 6): involved in, TAS
- GDE1 (glycerophosphodiester phosphodiesterase 1): involved in, TAS
- PLA2G4B (phospholipase A2 group IVB): involved in, IDA PMID:10085124; IBA
- PLA2G4C (phospholipase A2 group IVC): involved in, IDA PMID:10085124; IBA
- PLA2G4D (phospholipase A2 group IVD): involved in, IDA PMID:14709560; IBA
- PNPLA6 (patatin like domain 6, lysophospholipase): involved in, TAS
- PRDX6 (peroxiredoxin 6): involved in, IMP PMID:10893423
- SMPD4 (sphingomyelin phosphodiesterase 4): involved in, IDA PMID:16517606; IBA

Genes annotated directly: involved in, IBA (6):
GDPD1, GDPD3, GPCPD1, PLA2G4A, PLA2G4E, PLA2G4F

Further genes annotated to more specific terms (20):
- PLA2G7 (phospholipase A2 group VII)
- PNLIPRP2 (pancreatic lipase related protein 2 (gene/pseudogene))
- SYNJ1 (synaptojanin 1)
- ABHD16A (abhydrolase domain containing 16A, phospholipase)
- ENPP2 (ectonucleotide pyrophosphatase/phosphodiesterase 2)
- PLA2G5 (phospholipase A2 group V)
- PNPLA8 (patatin like domain 8, phospholipase A2)
- PAFAH1B3 (platelet activating factor acetylhydrolase 1b catalytic subunit 3)
- PLCB1 (phospholipase C beta 1)
- PLA2G15 (phospholipase A2 group XV)
- PLA2G6 (phospholipase A2 group VI)
- PAFAH1B2 (platelet activating factor acetylhydrolase 1b catalytic subunit 2)
- ABHD16B (abhydrolase domain containing 16B)
- PLB1 (phospholipase B1)
- INPP5F (inositol polyphosphate-5-phosphatase F)
- PNPLA7 (patatin like domain 7, lysophospholipase)
- PAFAH1B1 (platelet activating factor acetylhydrolase 1b regulatory subunit 1)
- LIPC (lipase C, hepatic type)
- PLA2G10 (phospholipase A2 group X)
- ABHD12B (abhydrolase domain containing 12B)

GO term: glycerophospholipid catabolic process
The chemical reactions and pathways resulting in the breakdown of glycerophospholipids, any derivative of glycerophosphate that contains at least one O-acyl, O-alkyl, or O-alkenyl group attached to the glycerol residue.
Identifier: GO:0046475
Synonyms: glycerophospholipid breakdown; glycerophospholipid catabolism; glycerophospholipid degradation; phosphoglyceride catabolic process; phosphoglyceride catabolism
Parent terms: is a glycerophospholipid metabolic process; is a phospholipid catabolic process; is a glycerolipid catabolic process
Child terms with annotated genes: phosphatidylserine catabolic process (4); phosphatidylinositol catabolic process (3); phosphatidylglycerol catabolic process (2); phosphatidylcholine catabolic process (13); phosphatidylethanolamine catabolic process (4); platelet activating factor catabolic process (5); 1-phosphatidyl-1D-myo-inositol 4,5-bisphosphate catabolic process (1)
